Organism: Homo sapiens
Source: Enrichr library Rare Diseases AutoRIF ARCHS4 Predictions
Set type: genes associated with a disease
Resource: https://amp.pharm.mssm.edu/geneshot/

Genes (200):
RAB20, ABTB2, SNX9, CH507-9B2.1, GADD45B, GRN, OGFR, CD83, PFKFB3, CREG1, IL1B, EGF, NFKB1, PTPN1, PDXK, GRINA, SELENOP, ABCD1, RP11-12A2.1, SLC2A6, SERPINB2, CTSL, PSAP, SLC43A2, MAP3K8,
NFE2L2, HEXB, SERPINB8, MAPKAPK2, AC013444.1, SLAMF7, TGOLN2, GPR84, CTSB, ACOD1, PIK3AP1, MAFK, TNF, TNFRSF1B, PPIF, CEBPB, ANPEP, NUCB1, TPCN1, AQP2, OASL, GRAMD1A, SQSTM1, CD163, MMP19,
GCH1, NINJ1, LONRF3, GATM, ADORA2A, MAP2K3, METRNL, RASL11A, ARHGAP31, SRC, MST1L, LIPN, IL10, FTH1, CD300E, INF2, NFKB2, SUSD6, MAFG, TNFAIP2, ARHGEF11, STX11, IL27, CLCNKA, PPARD,
KNG1, CXCL16, EMILIN2, PILRA, PIM3, LILRB2, COXFA4L3, AMPD3, CYS1, PIK3R5, CTSA, SDF4, FCGRT, ICAM1, OSGIN1, TNS3, TLR2, IL1A, CAPNS1, TJP2, NAT8, DHX58, EPOP, SPHK1, CLCNKB,
SPSB1, IER3, DUSP5, TPRA1, USP12, GPR132, SLC34A1, MGAT1, CXCL3, LAMP1, ZC3H12A, CLCF1, IL15RA, CYP1B1, C1QC, KCNJ1, SOD2, C3AR1, FTL, PLAUR, TRAF1, SIRPA, SGPP2, TOM1, CCRL2,
IFNGR2, CSRNP1, BCL2A1, KCNN4, SBNO2, FURIN, UGT1A9, TMBIM1, MAN2B1, CD68, CTSZ, CTSD, AGPAT3, CXCL2, RAB7B, NECTIN2, CLEC5A, MMP9, BCL3, TRIP10, SLC15A3, INSIG1, DENND5A, SQOR, ATF3,
SLC12A1, FLVCR2, OLR1, CCR5, NFKBIE, ZDHHC5, EHD1, MAFB, MSC, IL6, PPP1R15A, CCL3L3, ATP13A3, KMO, RNF19B, ATP1A1, SIGLEC1, ETS2, CD274, CERS2, GAA, FOSL2, TNIP3, CCL2, DRAM1,
TMEM51, IL1RN, CDH16, CXCL8, LACTB, TMEM72, BHMT, IRAK2, TICAM1, HELZ2, UMOD, SOCS3, LILRB4, PTGS2, FNIP2, RELB, SLC22A6, NIPAL4, TMEM127, SRXN1, PLEKHM2, CHMP4B, TNIP1, ACSL1, NFKBIZ

Set: Gouty nephropathy familial
